microRNA set: positive regulation of synaptic vesicle endocytosis (GO:1900244)
Species: Mus musculus
Database: miEAA, GO Annotations indirect mature

microRNAs (11):
mmu-miR-15a-5p, mmu-miR-17-5p, mmu-miR-205-5p, mmu-miR-24-3p, mmu-miR-26a-5p, mmu-miR-301b-3p, mmu-miR-30e-5p, mmu-miR-340-5p, mmu-miR-362-5p, mmu-miR-466l-3p, mmu-miR-7b-5p
